Set: protein glycosylation (GO:0006486)
Species: Drosophila melanogaster
Database: FlyEnrichr library GO Biological Process GeneRIF
Set type: genes linked to the term through PubMed papers that mention both

Genes (12):
- 192347
- Abl (Abl tyrosine kinase)
- ATP6AP2 (ATPase H+ transporting accessory protein 2)
- C1GalTA (Core 1 Galactosyltransferase A)
- Cog7 (Component of oligomeric golgi complex 7)
- Dro (Drosocin)
- mmy (mummy)
- N (Notch)
- Rab1 (Rab1)
- robo1 (roundabout 1)
- sau (sauron)
- sli (slit)
